melanoma and neural system tumor syndrome
Danio rerio, Alliance of Genome Resources disease annotations

A syndrome characterized by predisposition to cutaneous melanoma and neural tumor (typically astrocytomas) development that has material basis in heterozygous mutation in the CDKN2A gene on chromosome 9p21.3.

Identifier: DOID:0111511
Synonyms: cutaneous malignant melanoma and cerebral astrocytoma; melanoma-astrocytoma syndrome
Parent terms: is a autosomal dominant disease; is a melanoma; is a syndrome; is a malignant astrocytoma
Evidence codes: IEA electronic annotation

Associated genes (1):
- cdkn2 (cyclin dependent kinase inhibitor 2): implicated via orthology, IEA based on CDKN2A (Hsa)
